SAGA-type complex
Drosophila melanogaster, Gene Ontology annotations

A histone acetyltransferase complex that acetylates nucleosomal histones H2B, H3, or H4 and is required for the expression of a subset of Pol II-transcribed genes. This complex includes the acetyltransferases GCN5/KAT2A or PCAF/KAT2B, several proteins of the ADA, SGF and SPT families, and several TBP-associate proteins (TAFs).

Identifier: GO:0070461
Synonyms: SAGA family complex
Parent terms: is a histone acetyltransferase complex
Child terms with annotated genes: SAGA complex (26); SLIK (SAGA-like) complex (3); ADA complex (3); ATAC complex (13)
Aspect: cellular component
Evidence codes: IBA biological aspect of ancestor; IDA direct assay; IEA electronic annotation

Genes annotated directly (5):
- Ada2a (transcriptional Adaptor 2a): part of, IBA
- Ada2b (transcriptional Adaptor 2b): part of, IBA; IEA
- Atxn7 (Ataxin 7): part of, IDA PMID:20008933
- Saf6 (SAGA factor-like TAF6): part of, IDA PMID:20008933
- Spt20 (Spt20): part of, IDA PMID:20008933

Genes annotated directly: part of, IEA (4):
Ada1-1, Ada1-2, not, Sgf11

Further genes annotated to more specific terms (27):
Atac2 Spt3 Taf9 Taf12 e(y)2b Nipped-A CG15160 Sf3b3 Ada3 Taf10 Atac1 Taf6 Atac3 D12 wda Mocs2B Sf3b5 Spt7 wds Chrac-14 Taf10b Gcn5 NC2beta mia Hcf
Sgf29 e(y)2
